Relations of Homo sapiens MSL2 in MSigDB transcription factor motif sets, through Pathway Commons

MSL2 has its expression controlled by EGR1; EGR2; FOXF2; FOXO4; MAZ; MEF2A; PBX1; PTF1A; RFX1; STAT4; TP53; ZIC1.